Organism: Mus musculus
Source: Mouse Genome Informatics, Mammalian Phenotype annotations of single-gene genotypes

Genes whose perturbation gives this phenotype (19):
- Becn1 (beclin 1, autophagy related): Becn1<tm1Htz>/Becn1<tm1Htz> PMID:14657337
- Bmp1 (bone morphogenetic protein 1): Bmp1<tm1Blh>/Bmp1<tm1Blh> PMID:8951074
- Brca2 (breast cancer 2, early onset): Brca2<tm1Arge>/Brca2<tm1Arge> PMID:9171368
- Cripto (cripto, EGF-CFC family member): Cripto<tm1Eda>/Cripto<tm1Eda> PMID:9876177
- Fgf8 (fibroblast growth factor 8): Fgf8<tm1.2Mrt>/Fgf8<tm1.2Mrt> PMID:10421635; Fgf8<tm1.4Mrt>/Fgf8<tm1.4Mrt> PMID:10421635; Fgf8<tm1.2Mrt>/Fgf8<tm1.4Mrt> PMID:10421635; 1 more
- Fn1 (fibronectin 1): Fn1<tm1Hyn>/Fn1<tm1Hyn> PMID:8306876; Fn1<tm2Hyn>/Fn1<tm2Hyn> PMID:8906418; Fn1<tm3Hyn>/Fn1<tm3Hyn> PMID:8906418
- Foxf1 (forkhead box F1): Foxf1<tm1Pca>/Foxf1<tm1Pca> PMID:11124112
- Hand1 (heart and neural crest derivatives expressed 1): Hand1<tm1Eno>/Hand1<tm1Eno> PMID:9500550
- Mecom (MDS1 and EVI1 complex locus): Mecom<tm1Mmor>/Mecom<tm1Mmor> PMID:9256345
- Mixl1 (Mix paired-like homeobox): Mixl1<tm1Robb>/Mixl1<tm1Robb> PMID:12117810; Mixl1<tm1.1Robb>/Mixl1<tm1.1Robb> PMID:12117810
- Otx2 (orthodenticle homeobox 2): Otx2<tm1Pas>/Otx2<tm1Pas> PMID:7588062
- Pagr1a (PAXIP1 associated glutamate rich protein 1A): Pagr1a<tm1Kaig>/Pagr1a<tm1Kaig> PMID:24633704
- Ptk2 (PTK2 protein tyrosine kinase 2): Ptk2<tm1Imeg>/Ptk2<tm1Imeg> PMID:7478517
- Pxn (paxillin): Pxn<tm1Smth>/Pxn<tm1Smth> PMID:11784865
- Sec23a (SEC23 homolog A, COPII coat complex component): Sec23a<Gt(RRE297)Byg>/Sec23a<Gt(RRE297)Byg> PMID:26494538
- Sephs1 (selenophosphate synthetase 1): Sephs1<tm1.2Dhat>/Sephs1<tm1.2Dhat> PMID:27208177
- Smad5 (SMAD family member 5): Smad5<tm1Zuk>/Smad5<tm1Zuk> PMID:10079226; Smad5<tm1.1Huy>/Smad5<tm1.1Huy> PMID:14502571
- Suz12 (SUZ12 polycomb repressive complex 2 subunit): Suz12<Gt(Betageo)1Khe>/Suz12<Gt(Betageo)1Khe> PMID:15385962
- Tlx2 (T cell leukemia, homeobox 2): Tlx2<tm1Ut>/Tlx2<tm1Ut> PMID:9550720

Further genes annotated to more specific terms (26):
- Acvr1 (activin A receptor, type 1)
- Amn (amnionless)
- Brca1 (breast cancer 1, early onset)
- Ctdnep1 (CTD nuclear envelope phosphatase 1)
- Ctnnb1 (catenin beta 1)
- Cubn (cubilin)
- Cul3 (cullin 3)
- Dab2 (disabled 2, mitogen-responsive phosphoprotein)
- Dhx9 (DExH-box helicase 9)
- Gnpnat1 (glucosamine-phosphate N-acetyltransferase 1)
- Hnf4a (hepatic nuclear factor 4, alpha)
- Hsp90b1 (heat shock protein 90, beta (Grp94), member 1)
- Lin9 (lin-9 DREAM MuvB core complex component)
- Mtch2 (mitochondrial carrier 2)
- Nhlrc2 (NHL repeat containing 2)
- Nodal (nodal growth differentiation factor)
- Palb2 (partner and localizer of BRCA2)
- Paxip1 (PAX interacting (with transcription-activation domain) protein 1)
- Prmt1 (protein arginine N-methyltransferase 1)
- Rbm14 (RNA binding motif protein 14)
- Smad2 (SMAD family member 2)
- Snai1 (snail family zinc finger 1)
- Sumo2 (small ubiquitin-like modifier 2)
- Taf13 (TATA-box binding protein associated factor 13)
- Trim59 (tripartite motif-containing 59)
- Wnt3 (WNT family member 3)

Phenotype: abnormal amnion morphology
any structural anomaly of the thin innermost layer of the extraembryonic membranes that contains the amniotic fluid; the membrane forms a closed sac in which the embryo and later, the fetus, is suspended and protected
Identifier: MP:0005029
Parent terms: is a abnormal extraembryonic tissue morphology
Child terms with annotated genes: absent amniotic folds (7); absent amnion (23)
